Relations of Homo sapiens STXBP5 in curated interaction databases, through Pathway Commons

STXBP5 interacts with ARRB1 (IntAct/BioGRID) [PMID 17620599]; BICD2 (BioGRID) [PMID 28718761]; CIT (BioGRID) [PMID 31586073]; DTX2 (BioGRID) [PMID 35198878]; ERCC8 (BioGRID) [PMID 37689310]; IFITM1 (BioGRID) [PMID 34709727]; IFITM3 (BioGRID) [PMID 34709727]; KXD1 (BioGRID) [PMID 33961781]; LAMTOR1 (BioGRID) [PMID 34079125]; NAPA (BioGRID) [PMID 33961781]; NAPG (BioGRID) [PMID 33961781]; RAB7A (BioGRID) [PMID 34432599]; RAC1 (BioGRID) [PMID 31871319]; RHOA (BioGRID) [PMID 31871319]; RHOG (BioGRID) [PMID 31871319]; RUVBL1 (IntAct/BioGRID) [PMID 30021884]; S100A6 (BioGRID) [PMID 33961781]; SCGN (BioGRID) [PMID 33961781]; SNAP23 (BioGRID/HPRD) [PMID 12832401]; SNAP29 (IntAct/BioGRID) [PMID 26186194, 28514442, 33961781]; STX11 (IntAct/BioGRID) [PMID 28514442, 33961781]; STX12 (IntAct/BioGRID) [PMID 26186194, 28514442, 33961781]; STX19 (IntAct/BioGRID) [PMID 26186194, 28514442, 33961781]; STX1A (BioGRID/HPRD) [PMID 9620695, 12832401]; STX3 (IntAct/BioGRID) [PMID 26186194, 28514442, 33961781].
STXBP5 interacts with STX4 (BioGRID/HPRD) [PMID 12832401, 34079125]; STX6 (IntAct/BioGRID) [PMID 26186194, 28514442, 33961781]; STX7 (IntAct/BioGRID) [PMID 26186194, 28514442, 33961781]; STX8 (BioGRID) [PMID 33961781]; VIRMA (BioGRID) [PMID 29507755]; VTI1B (IntAct/BioGRID) [PMID 26186194, 28514442, 33961781].